Organism: Homo sapiens
Source: GeneSigDB
Tissue: Leukemia
Study organism: Human
Platform: Custom Oligo Array
Source paper: PMID 17895889, Table1a1

Genes (12):
- HSP90AA1 (heat shock protein 90 alpha family class A member 1)
- HSF1 (heat shock transcription factor 1)
- STIP1 (stress induced phosphoprotein 1)
- EDARADD (EDAR associated via death domain)
- GHR (growth hormone receptor)
- HSPA1A (heat shock protein family A (Hsp70) member 1A)
- ANAPC5 (anaphase promoting complex subunit 5)
- CDC37 (cell division cycle 37, HSP90 cochaperone)
- FAF1 (Fas associated factor 1)
- HSPA1B (heat shock protein family A (Hsp70) member 1B)
- HSP90AB1 (heat shock protein 90 alpha family class B member 1)
- HMOX1 (heme oxygenase 1)

Signature: Leukemia_Hamamura07_12genes
Table 1. Identification of genes affected by bortezomib treatment; (a) Upregulated genes whose expression level was greater than four-fold compared to those in untreated cells
